Depressive Symptoms
Homo sapiens, DisGeNET, curated associations

UMLS: C0086132
Class: Sign or Symptom

Associated genes (26):
- IL10 (interleukin 10): score 0.35; PSYGENET; 1 papers
- ACE (angiotensin I converting enzyme): score 0.33; PSYGENET; 1 papers
- IFNA1 (interferon alpha 1): score 0.33; PSYGENET; 1 papers
- SULT1A1 (sulfotransferase family 1A member 1): score 0.33; PSYGENET; 1 papers
- MAPK14 (mitogen-activated protein kinase 14): score 0.32; PSYGENET; 1 papers
- CYP19A1 (cytochrome P450 family 19 subfamily A member 1): score 0.32; PSYGENET; 1 papers
- SERPINE1 (serpin family E member 1): score 0.32; PSYGENET; 1 papers
- TGFB1 (transforming growth factor beta 1): score 0.32; PSYGENET; 1 papers
- AP2B1 (adaptor related protein complex 2 subunit beta 1): score 0.31; PSYGENET; 1 papers
- AVP (arginine vasopressin): score 0.31; PSYGENET; 1 papers
- CYP1A1 (cytochrome P450 family 1 subfamily A member 1): score 0.31; PSYGENET; 1 papers
- CYP1B1 (cytochrome P450 family 1 subfamily B member 1): score 0.31; PSYGENET; 1 papers
- DAO (D-amino acid oxidase): score 0.31; PSYGENET; 1 papers
- FASN (fatty acid synthase): score 0.31; PSYGENET; 1 papers
- FMR1 (fragile X messenger ribonucleoprotein 1): score 0.31; PSYGENET; 1 papers
- IFNAR1 (interferon alpha and beta receptor subunit 1): score 0.31; PSYGENET; 1 papers
- KCNS1 (potassium voltage-gated channel modifier subfamily S member 1): score 0.31; PSYGENET; 1 papers
- MTR (5-methyltetrahydrofolate-homocysteine methyltransferase): score 0.31; PSYGENET; 1 papers
- VDR (vitamin D receptor): score 0.31; PSYGENET; 1 papers
- SYNJ2 (synaptojanin 2): score 0.31; PSYGENET; 1 papers
- ABCC9 (ATP binding cassette subfamily C member 9): score 0.31; PSYGENET; 1 papers
- TXNRD2 (thioredoxin reductase 2): score 0.31; PSYGENET; 1 papers
- SLC5A7 (solute carrier family 5 member 7): score 0.31; PSYGENET; 1 papers
- NCKAP5 (NCK associated protein 5): score 0.31; PSYGENET; 1 papers
- SYNDIG1 (synapse differentiation inducing 1): score 0.30; PSYGENET; 1 papers
- R3HDML (R3H domain containing like): score 0.30; PSYGENET; 1 papers
